microRNA set: NONHSAG006783
Species: Homo sapiens
Database: miEAA, NPInter precursor

microRNAs (1):
- hsa-mir-150
